Flemming body
Dictyostelium discoideum, Gene Ontology annotations

A cell part that is the central region of the midbody characterized by a gap in alpha-tubulin staining. It is a dense structure of antiparallel microtubules from the central spindle in the middle of the intercellular bridge.

Identifier: GO:0090543
Parent terms: is a cellular anatomical structure; part of midbody
Aspect: cellular component
Evidence codes: IEA electronic annotation

Genes annotated directly: located in, IEA (5):
- exoc1 (exocyst complex subunit 1)
- exoc2 (exocyst complex subunit 2)
- exoc4 (exocyst complex subunit 4)
- exoc6 (exocyst complex subunit 6)
- exoc7 (exocyst complex subunit 7)
